# Primary active transporters (PTMT)

Organism: Drosophila melanogaster
Source: FlyBase gene groups

Oxidoreduction-driven transmembrane transporters (OXRED-TMT) (94):
- ND-SGDH (NADH dehydrogenase (ubiquinone) SGDH subunit)
- mt:CoIII (mitochondrial Cytochrome c oxidase subunit III)
- COX7AL (Cytochrome c oxidase subunit 7A-like)
- Cyt-c1 (Cytochrome c1)
- UQCR-14 (Ubiquinol-cytochrome c reductase 14 kDa subunit)
- ND-24L (NADH dehydrogenase (ubiquinone) 24 kDa subunit-like)
- ND-MNLL (NADH dehydrogenase (ubiquinone) MNLL subunit)
- CG8399 (uncharacterized protein)
- CG13078 (uncharacterized protein)
- UQCR-11 (Ubiquinol-cytochrome c reductase 11 kDa subunit)
- ND-20L (NADH dehydrogenase (ubiquinone) 20 kDa subunit-like)
- COX5B (Cytochrome c oxidase subunit 5B)
- ND-20 (NADH dehydrogenase (ubiquinone) 20 kDa subunit)
- ND-19 (NADH dehydrogenase (ubiquinone) 19 kDa subunit)
- UQCR-C1 (Ubiquinol-cytochrome c reductase core protein 1)
- NdufV3 (NADH:ubiquinone oxidoreductase subunit V3)
- CG10337 (uncharacterized protein)
- ND-30 (NADH dehydrogenase (ubiquinone) 30 kDa subunit)
- Cyt-c1L (Cytochrome c1-like)
- COX7A (Cytochrome c oxidase subunit 7A)
- mt:ND3 (mitochondrial NADH-ubiquinone oxidoreductase chain 3)
- nemy (no extended memory)
- UQCR-6.4 (Ubiquinol-cytochrome c reductase 6.4 kDa subunit)
- COX6B (Cytochrome c oxidase subunit 6B)
- UQCR-6.4L (Ubiquinol-cytochrome c reductase 6.4 kDa subunit-like)
- ND-18 (NADH dehydrogenase (ubiquinone) 18 kDa subunit)
- RFeSP (Rieske iron-sulfur protein)
- NdufA3 (NADH:ubiquinone oxidoreductase subunit A3)
- UQCR-14L (Ubiquinol-cytochrome c reductase 14 kDa subunit-like)
- ND-51L1 (NADH dehydrogenase (ubiquinone) 51 kDa subunit-like 1)
- ND-39 (NADH dehydrogenase (ubiquinone) 39 kDa subunit)
- mt:ND5 (mitochondrial NADH-ubiquinone oxidoreductase chain 5)
- ND-B14.5B (NADH dehydrogenase (ubiquinone) B14.5 B subunit)
- mt:ND2 (mitochondrial NADH-ubiquinone oxidoreductase chain 2)
- mt:ND4 (mitochondrial NADH-ubiquinone oxidoreductase chain 4)
- COX6CL (Cytochrome c oxidase subunit 6C-like)
- NP15.6 (NP15.6)
- COX7C (Cytochrome c oxidase subunit 7C)
- ND-B18 (NADH dehydrogenase (ubiquinone) B18 subunit)
- ND-B17 (NADH dehydrogenase (ubiquinone) B17 subunit)
- CG13077 (uncharacterized protein)
- ND-PDSW (NADH dehydrogenase (ubiquinone) PDSW subunit)
- COX7AL2 (Cytochrome c oxidase subunit 7A-like 2)
- COX7CL (Cytochrome c oxidase subunit 7C-like)
- ND-23 (NADH dehydrogenase (ubiquinone) 23 kDa subunit)
- ND-B12 (NADH dehydrogenase (ubiquinone) B12 subunit)
- CG40472 (uncharacterized protein)
- COX6AL2 (Cytochrome c oxidase subunit 6A-like 2)
- COX5A (Cytochrome c oxidase subunit 5A)
- CG10165 (uncharacterized protein)
- ND-49 (NADH dehydrogenase (ubiquinone) 49 kDa subunit)
- mt:ND1 (mitochondrial NADH-ubiquinone oxidoreductase chain 1)
- ND-MWFE (NADH dehydrogenase (ubiquinone) MWFE subunit)
- COX7B (Cytochrome c oxidase subunit 7B)
- ND-75 (NADH dehydrogenase (ubiquinone) 75 kDa subunit)
- ND-24 (NADH dehydrogenase (ubiquinone) 24 kDa subunit)
- ND-B22 (NADH dehydrogenase (ubiquinone) B22 subunit)
- ND-AGGG (NADH dehydrogenase (ubiquinone) AGGG subunit)
- mt:CoII (mitochondrial Cytochrome c oxidase subunit II)
- CG3592 (uncharacterized protein)
- COX4 (Cytochrome c oxidase subunit 4)
- ND-B14.7 (NADH dehydrogenase (ubiquinone) B14.7 subunit)
- ox (oxen)
- ND-B15 (NADH dehydrogenase (ubiquinone) B15 subunit)
- COX6AL (Cytochrome c oxidase subunit 6A-like)
- ND-42 (NADH dehydrogenase (ubiquinone) 42 kDa subunit)
- UQCR-11L (Ubiquinol-cytochrome c reductase 11 kDa subunit-like)
- ND-ASHI (NADH dehydrogenase (ubiquinone) ASHI subunit)
- ND-B14.5AL (NADH dehydrogenase (ubiquinone) B14.5 A subunit-like)
- ND-49L (NADH dehydrogenase (ubiquinone) 49 kDa subunit-like)
- CG1275 (uncharacterized protein)
- mt:ND4L (mitochondrial NADH-ubiquinone oxidoreductase chain 4L)
- COX8 (Cytochrome c oxidase subunit 8)
- ND-51 (NADH dehydrogenase (ubiquinone) 51 kDa subunit)
- ND-13B (NADH dehydrogenase (ubiquinone) 13 kDa B subunit)
- mt:ND6 (mitochondrial NADH-ubiquinone oxidoreductase chain 6)
- ND-B14 (NADH dehydrogenase (ubiquinone) B14 subunit)
- ND-ACP (NADH dehydrogenase (ubiquinone) acyl carrier protein)
- ND-MLRQ (NADH dehydrogenase (ubiquinone) MLRQ subunit)
- ND-B14.5A (NADH dehydrogenase (ubiquinone) B14.5 A subunit)
- ND-51L2 (NADH dehydrogenase (ubiquinone) 51 kDa subunit-like 2)
- COX5BL (Cytochrome c oxidase subunit 5B-like)
- ND-13A (NADH dehydrogenase (ubiquinone) 13 kDa A subunit)
- UQCR-Q (Ubiquinol-cytochrome c reductase ubiquinone-binding protein)
- cype (cyclope)
- ND-15 (NADH dehydrogenase (ubiquinone) 15 kDa subunit)
- ND-B17.2 (NADH dehydrogenase (ubiquinone) B17.2 subunit)
- ND-B16.6 (NADH dehydrogenase (ubiquinone) B16.6 subunit)
- ND-B8 (NADH dehydrogenase (ubiquinone) B8 subunit)
- mt:CoI (mitochondrial Cytochrome c oxidase subunit I)
- UQCR-C2 (Ubiquinol-cytochrome c reductase core protein 2)
- COX4L (Cytochrome c oxidase subunit 4-like)
- levy (levy)
- mt:Cyt-b (mitochondrial Cytochrome b)

P-p-bond-hydrolysis-driven transporters (PPTMT) (133):
- Abca3 (ATP binding cassette subfamily A member 3)
- ABCB7 (ATP binding cassette subfamily B member 7)
- Abcd1 (ATP binding cassette subfamily D member 1)
- Abcd3 (ATP binding cassette subfamily D member 3)
- anne (anne boleyn)
- Atet (ABC transporter expressed in trachea)
- ATP6AP2 (ATPase H+ transporting accessory protein 2)
- ATP7 (ATP7)
- ATP8A (ATPase 8A)
- ATP8B (ATPase 8B)
- Atpalpha (Na pump alpha subunit)
- ATPsynB (ATP synthase, subunit B)
- ATPsynbeta (ATP synthase, beta subunit)
- ATPsynbetaL (ATP synthase, beta subunit-like)
- ATPsynC (ATP synthase, subunit C)
- ATPsynCF6 (ATP synthase, coupling factor 6)
- ATPsynCF6L (ATP synthase, coupling factor 6-like)
- ATPsynD (ATP synthase, subunit D)
- ATPsyndelta (ATP synthase, delta subunit)
- ATPsynE (ATP synthase, subunit E)
- ATPsynepsilonL (ATP synthase, epsilon subunit-like)
- ATPsynF (ATP synthase, subunit F)
- ATPsynG (ATP synthase, subunit G)
- ATPsyngamma (ATP synthase, gamma subunit)
- ATPsynGL (ATP synthase, subunit G-like)
- ATPsynO (ATP synthase, oligomycin sensitivity conferring protein)
- blw (bellwether)
- bw (brown)
- Cdc50 (Cell division cycle 50)
- Cftr (CF transmembrane conductance regulator)
- CG10226 (uncharacterized protein)
- CG10505 (uncharacterized protein)
- CG11069 (uncharacterized protein)
- CG11147 (uncharacterized protein)
- CG11703 (uncharacterized protein)
- CG11898 (uncharacterized protein)
- CG1494 (uncharacterized protein)
- CG15458 (uncharacterized protein)
- CG15459 (uncharacterized protein)
- CG15719 (uncharacterized protein)
- CG17300 (uncharacterized protein)
- CG17646 (uncharacterized protein)
- CG1801 (uncharacterized protein)
- CG1824 (uncharacterized protein)
- CG31121 (uncharacterized protein)
- CG31213 (uncharacterized protein)
- CG3156 (uncharacterized protein)
- CG3164 (uncharacterized protein)
- CG31689 (uncharacterized protein)
- CG31729 (uncharacterized protein)
- CG31792 (uncharacterized protein)
- CG31793 (uncharacterized protein)
- CG32091 (uncharacterized protein)
- CG33298 (uncharacterized protein)
- CG33310 (uncharacterized protein)
- CG42816 (uncharacterized protein)
- CG4301 (uncharacterized protein)
- CG43672 (uncharacterized protein)
- CG4822 (uncharacterized protein)
- CG5250 (uncharacterized protein)
- CG5421 (uncharacterized protein)
- CG5853 (uncharacterized protein)
- CG6052 (uncharacterized protein)
- CG6230 (uncharacterized protein)
- CG7627 (uncharacterized protein)
- CG7806 (uncharacterized protein)
- CG8908 (uncharacterized protein)
- CG9270 (uncharacterized protein)
- CG9663 (uncharacterized protein)
- CG9664 (uncharacterized protein)
- CG9981 (uncharacterized protein)
- E23 (Early gene at 23)
- Eato (Engulfment ABC Transporter in the ovary)
- Hmt-1 (Heavy metal tolerance factor 1)
- JYalpha (JYalpha)
- knon (knotted onions)
- l(2)03659 (lethal (2) 03659)
- ldd (lipid droplet defective)
- Mdr49 (Multi drug resistance 49)
- Mdr50 (Multi drug resistance 50)
- Mdr65 (Multi drug resistance 65)
- MRP (Multidrug-Resistance like Protein 1)
- Mrp4 (Multidrug resistance protein 4)
- Mrp5 (Multidrug resistance protein 5)
- mt:ATPase6 (mitochondrial ATPase subunit 6)
- mt:ATPase8 (mitochondrial ATPase subunit 8)
- Neb-cGP (Neb-cGP)
- nrv1 (nervana 1)
- nrv2 (nervana 2)
- nrv3 (nervana 3)
- osy (oskyddad)
- PMCA (plasma membrane calcium ATPase)
- rdog (red dog mine)
- SERCA (Sarco/endoplasmic reticulum Ca(2+)-ATPase)
- snu (snustorr)
- SPoCk (Secretory Pathway Calcium atpase)
- st (scarlet)
- sun (stunted)
- Sur (Sulfonylurea receptor)
- Vha100-1 (Vacuolar H[+] ATPase 100kD subunit 1)
- Vha100-2 (Vacuolar H[+] ATPase 100kD subunit 2)
- Vha100-3 (Vacuolar H[+] ATPase 100kD subunit 3)
- Vha100-4 (Vacuolar H[+] ATPase 100kD subunit 4)
- Vha100-5 (Vacuolar H[+] ATPase 100kD subunit 5)
- Vha13 (Vacuolar H[+] ATPase 13kD subunit)
- Vha14-1 (Vacuolar H[+] ATPase 14kD subunit 1)
- Vha14-2 (Vacuolar H[+] ATPase 14kD subunit 2)
- Vha16-1 (Vacuolar H[+] ATPase 16kD subunit 1)
- Vha16-2 (Vacuolar H[+] ATPase 16kD subunit 2)
- Vha16-3 (Vacuolar H[+] ATPase 16kD subunit 3)
- Vha16-4 (Vacuolar H[+] ATPase 16kD subunit 4)
- Vha16-5 (Vacuolar H[+] ATPase 16kD subunit 5)
- Vha26 (Vacuolar H[+]-ATPase 26kD subunit)
- Vha36-1 (Vacuolar H[+] ATPase 36kD subunit 1)
- Vha36-2 (Vacuolar H[+] ATPase 36kD subunit 2)
- Vha36-3 (Vacuolar H[+] ATPase 36kD subunit 3)
- Vha44 (Vacuolar H[+] ATPase 44kD subunit)
- Vha55 (Vacuolar H[+]-ATPase 55kD subunit)
- Vha68-1 (Vacuolar H[+] ATPase 68kD subunit 1)
- Vha68-2 (Vacuolar H[+] ATPase 68 kDa subunit 2)
- Vha68-3 (Vacuolar H[+] ATPase 68kD subunit 3)
- VhaAC39-1 (Vacuolar H[+] ATPase AC39 subunit 1)
- VhaAC39-2 (Vacuolar H[+] ATPase AC39 subunit 2)
- VhaAC45 (Vacuolar H[+] ATPase AC45 accessory subunit)
- VhaAC45RP (VhaAC45-related protein)
- VhaM9.7-a (Vacuolar H[+] ATPase M9.7 subunit a)
- VhaM9.7-b (Vacuolar H[+] ATPase M9.7 subunit b)
- VhaM9.7-c (Vacuolar H[+] ATPase M9.7 subunit c)
- VhaM9.7-d (Vacuolar H[+] ATPase M9.7 subunit d)
- VhaPPA1-1 (Vacuolar H[+] ATPase PPA1 subunit 1)
- VhaPPA1-2 (Vacuolar H[+] ATPase PPA1 subunit 2)
- VhaSFD (Vacuolar H[+]-ATPase SFD subunit)
- w (white)

Identifier: FBgg0001892
Parent terms: subgroup of Transmembrane transporters (TMT)
Child terms with annotated genes: Oxidoreduction-driven transmembrane transporters (OXRED-TMT) (94); P-p-bond-hydrolysis-driven transporters (PPTMT) (133)
